# Multiple carboxylase deficiency propionic acidemia

Organism: Homo sapiens
Source: Enrichr library Rare Diseases AutoRIF ARCHS4 Predictions
Set type: genes associated with a disease
Resource: https://amp.pharm.mssm.edu/geneshot/

Genes (200):
A1BG, A1CF, A2M, ABCB4, ABCC2, ABCC6, ABCG5, ABCG8, ACADSB, ACOT12, ACOX2, ACSM2A, ACSM2B, ACSM5, ADH1A, ADH4, ADH6, ADI1, AFM, AGMAT, AGT, AGXT, AHSG, AKR1C4, ALB,
ALDH4A1, AMBP, AMDHD1, ANG, ANGPTL3, APCS, APOA2, APOA5, APOB, APOC1, APOC2, APOC3, APOC4-APOC2, APOF, APOH, APOM, ARG1, ARSL, ASGR1, ASGR2, BAAT, BHMT, BHMT2, C2orf72, C3,
C3P1, C4A, C4BPA, C4BPB, C5, C6, C8A, C8B, C9, CCL16, CFB, CFHR1, CFHR2, CFHR5, CFI, CP, CPB2, CPN1, CPN2, CYP2A6, CYP2B6, CYP2C8, CYP2C9, CYP2D6, CYP2E1,
CYP3A5, CYP4A11, CYP4A22, CYP8B1, DMGDH, DPYS, EHHADH, ENTPD5, ETNK2, F10, F11, F12, F13B, F2, F5, F7, F9, FABP1, FGA, FGB, FGG, FGL1, FMO3, FMO5, FTCD,
G6PC1, GBP7, GCKR, GJB1, GLYATL1, HABP2, HAO1, HAO2, HGD, HGFAC, HNF4A, HNMT, HP, HPD, HPN, HPR, HPX, HRG, HSD17B4, HSD17B6, HYAL1, INHBC, ITIH1, ITIH2, ITIH3,
ITIH4, KLB, KNG1, MASP2, MAT1A, MBL2, MLXIPL, MST1, MST1P2, MTND4P20, MYORG, NR0B2, NR1H4, NR1I2, ORM1, ORM2, OTC, PAH, PCSK6, PHOX2A, PIPOX, PLA2G12B, PLG, PLGLB2, PON1,
PROC, PRODH2, RBP4, RDH16, REEP6, RGN, RP11-903H12.5, RP4-608O15.3, SAA4, SARDH, SDS, SEC16B, SELENOP, SEMA4G, SERPINA1, SERPINA10, SERPINA11, SERPINA4, SERPINA5, SERPINA7, SERPINC1, SERPIND1, SERPINF2, SHMT1, SLC10A1,
SLC13A5, SLC22A1, SLC22A7, SLC25A47, SLC27A5, SLC2A2, SLC38A3, SLCO1B1, SMLR1, SULT2A1, TAT, TDO2, TF, TFR2, TM4SF5, TMPRSS6, UGT1A1, UGT1A4, UGT2B10, UGT2B15, UGT2B4, UGT2B7, UNC79, UROC1, VTN
